NONHSAG009722
Homo sapiens, miEAA, NPInter mature

microRNAs (5):
- hsa-miR-138-2-3p
- hsa-miR-185-3p
- hsa-miR-3139
- hsa-miR-4306
- hsa-miR-4644
